# intracranial sinus thrombosis

Organism: Caenorhabditis elegans
Source: Alliance of Genome Resources disease annotations
Evidence codes: IEA electronic annotation

Formation or presence of a blood clot (THROMBUS) in the CRANIAL SINUSES, large endothelium-lined venous channels situated within the SKULL. Intracranial sinuses, also called cranial venous sinuses, include the superior sagittal, cavernous, lateral, petrous sinuses, and many others. Cranial sinus thrombosis can lead to severe HEADACHE; SEIZURE; and other neurological defects.

Associated genes (3):
- gpx-5 (Glutathione peroxidase): implicated via orthology, IEA based on GPX3 (Hsa)
- gpx-4 (Glutathione peroxidase): implicated via orthology, IEA based on GPX3 (Hsa)
- gpx-3 (Glutathione peroxidase 3): implicated via orthology, IEA based on GPX3 (Hsa)

Identifier: DOID:3572
Synonyms: cerebral sinovenous thrombosis; Cranial Sinus Thromboses; Cranial Sinus Thrombosis; Cranial Venous Sinus Thrombosis; CSVT; Intracranial Sinus Thrombophlebitis
Parent terms: is a intracranial thrombosis
